# melatonin binding (GO:1904408)

Organism: Mus musculus
Source: miEAA, GO Annotations indirect mature

microRNAs (10):
mmu-miR-466d-5p, mmu-miR-466k, mmu-miR-1187, mmu-miR-1198-5p, mmu-miR-511-3p, mmu-miR-466e-5p, mmu-miR-466i-5p, mmu-miR-466p-5p, mmu-miR-466l-5p, mmu-miR-466a-5p
